EMC1 (Saccharomyces cerevisiae): relations recorded in curated interaction databases

EMC1 interacts with EMC2 (IntAct) [PMID 25313861]; EMC3 (BioGRID) [PMID 19325107]; EMC6 (IntAct) [PMID 25313861]; NAB2 (BioGRID) [PMID 19840948].
EMC1 is in a complex with EMC2 (IntAct) [PMID 14681455, 19325107, 25313861]; EMC3 (IntAct) [PMID 14681455, 19325107, 25313861]; EMC4 (IntAct) [PMID 14681455, 19325107, 25313861]; EMC6 (IntAct) [PMID 14681455, 19325107, 25313861].